# Phytochemical activity on NRF2 transcriptional activation

Organism: Homo sapiens
Source: miEAA, miRPathDB WikiPathways mature

microRNAs (6):
hsa-miR-155-5p hsa-miR-203a-3p hsa-miR-218-5p hsa-miR-371b-5p hsa-miR-433-5p hsa-miR-4640-3p
